chlorzoxazone
Homo sapiens, DSigDB

Evidence: PubChem bioassay activity

Targets (3):
- ABCB1 (ATP binding cassette subfamily B member 1)
- CYP1A2 (cytochrome P450 family 1 subfamily A member 2)
- DRD2 (dopamine receptor D2)
